Organism: Homo sapiens
Source: DSigDB
Evidence: text mining of abstracts

Genes named with it (2):
- BCL2 (BCL2 apoptosis regulator): PMID 21472305, 20193751, 21288283, 24570183, 22019693
- RPL22 (ribosomal protein L22): PMID 21766983, 21766984, 21766981, 21766980, 22800102, 22800104

Compound: minaprine
